RNA-binding protein and cell line: RBM15 K562
Species: Homo sapiens
Database: ENCODE eCLIP, as collected in the RBP Gene Set Collection v1.0
Content: genes whose RNA carries reproducible eCLIP peaks of the protein in the named cell line

Bound RNAs (3213):
FHIP2B, KCTD7, LRRC41, CISH, AP3D1, IFRD1, TAOK3, MTCH1, RCOR3, AFTPH, PPP5C, EXOC5, ATXN2L, AARS1, NELFA, WRAP73, CKAP2, ARGLU1, ANKRD12, ACTG1, SKP1, GLRX5, SRSF10, PGK1, MAP1B,
LEPROT, NR4A2, SLC25A21-AS1, STARD4, NAP1L4, ING3, EIF5, SNAPC4, EP300, SGMS1, DYNC1LI2, SIAH2, CNOT4, MYH9, TATDN2, EXOSC6, MARK3, QPRT, TPST2, POLR2H, MAPK6, DBF4, FKBP4, ZSWIM8, RPA2,
MIR6132, DDX55, FOXD2-AS1, DHX29, TELO2, KIAA1191, CGGBP1, BAZ2A, TRIM44, PLXNA3, ZNRF2P2, BEND7, UBE2G2, SOD1, TPX2, PGP, TTLL3, POLN, SAFB, TTBK2, RBSN, PTPN1, L3MBTL1, MID1IP1, TBXA2R,
ZBTB35, POTEE, EEF1A1, PALS2, SEM1, KCTD5, ZNF280B, CCNL1, EID1, ZNF217, MYSM1, BRPF3, AKAP10, DHX38, AMD1, HELZ2, SAPCD1, ETV3, HMGCR, RBM28, NCAPH, PES1P1, PLSCR1, RPS20, PNRC1,
DAP3, CUL7, VCL, NAA10, RNF207, PTBP1, PDLIM7, DENND4B, ADAR, ZC3HAV1, MDN1, MXD1, WDR1, KMT2C, S100A13, TNFRSF1B, PWWP3A, PTAR1, MOB3A, TAF15, CDYL, SLC25A39, CENPL, LINC00355, BLM,
RNF213, SLC35D1, ARHGAP12, MCL1, BAG3, NAA80, PHF12, SUCO, TMED7-TICAM2, PHLPP1, ZNF638, CFL1, ALDOA, UBL4A, IER2, PTBP2, GORAB, SCAF11, LCAT, PRMT6, ZNF830, CENPE, E2F1, EDEM1, RNF169,
STAM, ARIH2, MAP3K7, SEC62, RPL41, AKAP1, SMARCA4, KAT6A, ETS2, SAMD4A, DCAKD, GOLT1B, SLC30A1, CHPF2, IFNAR2, SLTM, NKTR, UBE2O, MIR3667HG, ZNF777, MAPK8IP3, DNAJC2, SMPD4BP, EGLN2, RUNX1,
ANKRD36, CC2D1A, ZNF687, ABL1, RBM38, POLR2A, BRD3, KIF18B, BHLHE40, RHOA, PHPT1, ECHDC1, ATP1B3, DDX23, OR51B5, UBC, PI4KB, USP24, SLC3A2, CCT6A2P, LYPLAL1, ZNF195, NCLN, ZNF440, SQLE,
ZFP36L2, DHRS2, GABRE, IGF2BP1, EMD, DDB2, SPTBN1, ZNF398, TAF9, ADAM10, CALU, SIPA1, RINT1, CHD8, UBE2D2, TMEM203, TRIP11, HNRNPM, ZNF746, BCL7B, APBB3, ADGRV1, POFUT1, MARCHF7, CHKB,
H2AC7, HINT1, USP9X, MPST, RBM6, HROB, FAR2P4, P4HB, SNHG32, SREBF2, FRRS1, PPIL4, GPCPD1, RAPGEF2, B4GALT4, GOPC, PYURF, TOP2A, POFUT2, ADPGK, CMPK1, SRRM2, CLDN12, FADS3, ZKSCAN1,
DENND4A, BCORL1, ABCC4, STUB1, NDST2, POFUT4, PHF7, H2AZ1, PSMB1, GATA2, CAMLG, RHAG, MTRFR, ZNF782, CCHCR1, MCM9, PDXP, ZSCAN9, SFPQ, ABCA11P, YY1, CCNL2, NOP58, CHP1P2, GAK,
FBH1, CDAN1, ZMYM2, MYADM, BRAT1, USP38, SLC20A1, RPL18A, CCNB1, UBALD2, PCMT1, CARS1, EIF2S2, CLN8, SF1, NASP, ST7-OT4, ELOA, MBNL2, KPNA6, CDR2, ZNF281, GTPBP6, NSRP1, HNRNPH3,
EPB41L2, FLVCR1, IMP3, BUB1B, EIF3A, CEP350, ANAPC5, CIZ1, NFATC2, DUS3L, BOD1L1, KLHL21, IST1, TAF5L, CHEK1, MINDY2, RIC8A, WHRN, ZNF775, H3-3B, OSBPL8, VCF1, NECAP2, LSR, FASTK,
HSPG2, SEC22B, CDV3, ADGRE5, YWHAG, USP47, AMMECR1, ZNF740, RRN3, PDCD6IP, SLC6A8, PROSER1, ST7, FAM3A, EXOC8, PDIA4, OLMALINC, BRD10, POLG, SNAI1, CCDC88B, GAREM2, TMED7, SRPRA, SNRPA,
NAA60, CNBP, HEMK1, KTI12, GPAA1, COQ9, PRKCA, ARFIP2, PTRH2, JADE1, LRRC59, LRBA, WDR24, SESN2, ASH1L, GRWD1, ZDHHC7, CENPW, EBP, TANK, DDI2, SUZ12P1, TM9SF3, MED16, MGAT1,
PRPF6, NFAT5, OGA, NR1D2, ZFYVE28, NPLOC4, ZHX1-C8orf76, PSMF1, NFRKB, ARHGAP21, CAPRIN1, TMEM222, NCK2, PML, GPAT4, ZNF526, RESF1, BMP2K, NOP56, SLC38A1, ZNF564, AKT2, TBC1D14, ETFA, HERC1,
C9orf40, ST7-AS1, HPCAL1, DDX17, USP20, BCL6, NRARP, NBL1, PRR5, MXRA8, RREB1, ZNF587B, MYH10, CREBBP, ST6GAL1, MARK2, UBE2D3, ATAD5, HADH, FBXO46, TUBB4B, SCRN2, DNMT3B, DEGS1, XIST,
ZFC3H1, RNF168, ARCN1, KIF14, PPP1CA, PRPF40A, NUP214, CBLL1, FAM20B, AUP1, PDE4DIP, AKAP17A, EML3, APRT, PELP1, SLC67A2, ABI1, JMJD4, FAM13A, DPH7, RIC1, LRCH3, PRMT2IP, MCM5, UGCG,
CNNM2, BRD1, RNF111, CARNMT1, PCSK9, LSS, CANT1, KDM5A, EPPK1, CD58, UBE2H, SPAG9, POLR1A, RNF2, PPP1R8, FUT1, NMU, ELP6, C11orf24, SYT10, SYVN1, NHSL3, ADM2, OTUD3, CLCN7,
CCDC26, CCDC50, GADD45A, MYO19, CEP95, GPR107, ERV3-1, CRY1, NAF1, WDR4, TRIB2, ARHGAP4, RNF216P1, CSNK1A1, TBCA, MBLAC2, MRTFB, MED1, PI4KAP1, MARK4, NFYA, GPR75, TMEM43, SMARCA5, GGNBP2,
ABCF3, TBC1D10B, RANBP9, H4C5, ELP1, SMURF1, HJURP, ASAP3, FBXL12, PSMB5, NDUFS1, STARD10, ERI2, NPM1, SARS1, CLTC, NCOR1, DDAH2, PYGO2, MAP2K5, ERP29, ZGPAT, H2AC6, ATG9A, SLIRP,
ARAP1, DIS3, GIPR, USF2, ESYT1, DVL2, PIGS, FGF2, KHNYN, NAPEPLD, GNL3, PLD6, BRD4, TRIR, SF3B1, DHX34, TRPM4, PPM1F, ZNF785, CNOT3, PSMD6, GNAS, PLXNB1, PLEC, PPP1R7,
NIFK-AS1, SDHB, CLUHP3, DDIT4, RHBDF1, DNAJC21, SH2B1, TPTEP1, ZNF467, HAPSTR1, UBXN4, ZC3H7A, FEN1, CCT3, ARL8B, PDK1, KDM3A, STXBP5, MORF4L1, SNX8, SH3BP2, ZNF318, TMPPE, TPD52L1, E2F3,
PEDS1-UBE2V1, SHPK, RRP8, FDFT1, LIMD1, ZFP91, SELENOS, PGS1, RALGDS, PLEKHA2, NEU3, MON2, DLGAP1-AS2, ZBED10P, KAT2B, TSC22D4, NSMCE4A, LINC01446, CHD2, CDC42BPA, PCM1, PRRC2B, TES, CNST, AGO4,
IGFL2-AS1, ACIN1, DCUN1D5, GRB10, SLC4A1AP, POMK, LRP12, SRSF8, ATF7IP, MBOAT7, TAF4B, CDK13, H3C2, AP2M1, ATG13, AP2B1, HBE1, AHDC1, TGIF2-RAB5IF, TRIB3, PPTC7, GABRG3, MINK1, XPR1, THAP7,
MRPS30, NTMT1, PPP2CA, HNRNPUL2-BSCL2, PANK2, PSRC1, MAGED2, ELP2, GABPB1, DHRS13, FCRLB, ZDHHC3, SPG11, TRA2A, LENG8, SNX9, CEP68, CSNK1G2, VWDE, SERBP1, ADGRB3, AGO2, RECQL5, RDH11, NOAZFP,
UBA6, BEX2, SRSF6, CFLAR, XPO6, MED13, PTPN12, TUT4, ANO10, RXRB, H4C9, RAB11FIP1, LINC00667, GMIP, GOLGB1, PACSIN2, AMBRA1, TOR4A, DCTN2, NOD1, PCAT6, RMND5B, ACTR1B, CSTF1, DIDO1,
MICOS10-NBL1, C19orf25, WHAMM, PTDSS2, SLC35B3, ZFP36L1, YTHDF3, KDM6B, RANBP2, CDK9, CDC27, MAMDC4, ARFGAP2, SREK1, HYOU1, CEP170, MFGE8, MATR3, PIF1, MKRN1, FSCN1, UPF2, ALMS1, TGFBRAP1, PIAS1,
CREB1, LRRC61, ADIPOR2, RANBP3-DT, DHCR24, PTGFRN, TBC1D5, KCNK1, NUTM2E, PFKFB4, ASPM, PARP1, PGRMC1, NDUFV1, FYB1, SNHG7, LINC01029, RCOR1, PRKCSH, CWC22, PPWD1, GGA3, INTS10, UBE2V2, PRR3,
GLRX3, TXNDC11, CHD4, ACTN4, HNRNPL, LRRC8B, SNORD19C, POLR2B, HBP1, RNF44, CENPO, KLF6, ATG5, ANAPC7, DNAJB1, TK1, TBL2, ZCCHC7, MAP3K5, BAZ1B, RAB5IF, ZNF628, HSD17B1-AS1, ARID1B, EIF3L,
MRPL32, POU2F1, ARID2, GLUL, RAP2B, MSN, CELF1, RASSF5, SLC5A3, GAB1, RERE, TENT5C, KRT8P39, TRIM59, BOLA3-DT, PISD, SIK3, C1orf52, OGT, NOL9, SSX2IP, ZNF586, RCL1, SRF, KIFC1,
ABCF1, EIF4EBP1, ACTG1P3, STX2, MRPL20, TBX18, TMEM38B, IPO9, RSRC2, ZNF133, HM13, HMX3, PSMD13, MRPS5, NISCH, ZNF627, ABCC5, ATRX, UBE3A, KNTC1, TCF25, GSE1, TOB2, MAEA, POLR3GL,
CENPT, PDE4A, GGA2, ATF3, RBMX, ATOSB, STAG3L5P-PVRIG2P-PILRB, PABIR1, UBXN7, NMD3, MIEF2, MARF1, RNF216, CEBPZ, KANSL3, FBXO42, SOCS1, CUL4A, SLC26A6, CTH, DNHD1, RPL35, DUSP8P5, RNF103, PKD1P6-NPIPP1,
NFATC2IP, DENND5A, PGBD2, TMPO-AS1, CHD7, ARVCF, CD46, CNTROB, SOD2, ATF6B, ATL2, TMEM201, EGFL7, CHAMP1, HNRNPC, CCDC144NL-AS1, ECHS1, NFE2L1, RAF1, AMOTL1, ALDH1A2, OSBP, TRIM52-AS1, USP4, TXNIP,
ZYG11A, C11orf58, LBR, ADNP, BCL2L1, ORAI2, KIAA1958, MRPL52, ZNF692, DMTF1, RAB4B-EGLN2, BUD13, MAGEA12, RSPRY1, NDUFB5, RPTOR, USP15, ABCB6, USPL1, VIM-AS1, GMNN, JARID2, GTF3C2, TJAP1, USP16,
SLC37A4, ZNF680, SETD2, RNF26, LASP1, ATP2A3, PIM1, NIBAN1, SMARCA2, DRAP1, PRR12, ZNF432, SLC30A10, DDX21, CD53, ETNK1, RNF121, TUFMP1, RASA1, SEC23IP, PPP4R1, BTG2, HOXB3, GMPS, GCLM,
NAE1, UBE2K, HERPUD1, LINC02577, UQCRC2, SNHG4, DHRS3, THUMPD3, CFAP298, SF3B5, AK6, ADK, MACF1, PKN2, TRPC4AP, TRIM27, EEF2, SIAH1, NCOA4, ARRDC4, STMP1, PGRMC2, B3GNT2, USP10, EGLN1,
CHD9, IL4I1, HSDL1, GON4L, RASGEF1A, FEM1A, CENPV, TRIP12, RRP1B, TLE3, LDHA, NXF1, RPS19BP1, MACO1, PTPN23, PCSK6, NCR3LG1, ERICH1, WTAP, BCAN-AS2, FBXO45, RTL10, HSPA1A, PI4KAP2, JPT1,
RLF, TBC1D20, TMEM41B, LRRC8E, KDM1A, MARS2, SAMD4B, SLC25A37, FRAT1, SEL1L3, RPAP1, FBXW7, EID2B, LRRC8A, WDR43, PUM2, CHST2, SLC1A4, DHPS, SRSF3, ILF2, SMG1, CPED1, ARPP19, ASXL2,
AFDN, TSPAN14, ATAD2, FLYWCH1, APPBP2, C16orf95-DT, REXO2, FASTKD1, CNNM3, MMS22L, PPT2-EGFL8, NSMF, CCDC174, TUT7, MSL1, TAS2R14, SLC7A11, PUS1, NFATC3, CUL1, CNOT2, MRPL37, MSANTD3-TMEFF1, GNA12, CBX1,
WDR33, INPPL1, CLSPN, SUPV3L1, AKIRIN1, FOSB, LETM1, ANKRD11, TMEM165, STAT2, AP3B1, LINC02985, NEMF, EPG5, TRAK2, PPM1B, MARCKSL1, CDK6, FEM1C, PITRM1, TMPO, ANXA11, TRADD, CDC42EP2, MAPRE1,
RPS9, DEDD2, TRIP10, FGFR3, PKD1, H4C2, SLC16A1, FAR1, CAVIN2, HSPA9, SEPTIN5, CENPF, BAHD1, FOXRED2, METTL26, PSMD7, JPT2, SIRAL2, SRPK2, ZNF292, YEATS2, TBC1D23, DDOST, ABCC10, NDST1,
BTAF1, CRELD1, AFF4, PCBD2, COPG1, NSUN2, GPBP1, GRK6, COMT, ST3GAL2, RBAK-RBAKDN, OCIAD1, H2AC17, SUPT7L, APBA2, TNFAIP3, CORO1B, RNF10, OTX1, DMXL2, KBTBD11-OT1, CLPX, NPHP4, SLC25A36, ARRB1,
TMEM198B, MTF1, RBM15, NUP62, WARS1, PCYOX1L, CITED2, ZNF697, CMC2, TNK2, FASTKD4, YTHDF2, TUBGCP2, SNHG19, STT3B, HAX1, H2AC25, PANK3, RAB26, ATP5ME, ARF6, THOC1, ZFP36, CDK12, B4GALNT4,
YIPF4, CCNY, FBXO5, RFNG, SGSM3, ATAD3B, DDX42, EIF3I, KAT8, RANBP3, ZNF70, CAT, CASS4, XKR3, MTA2, GFOD3P, PKD1P6, TPP2, MIR3143, PAQR8, RBBP5, RPL10A, EMC9, CAPN2, MTHFD2,
SETD5, VPS13D, ZMIZ2, CHML, KHSRP, ANP32B, BTNL9, CUX1, MIR6501, E2F4, PLEKHF2, JMJD1C, ZMYM4, PRKRIP1, FBRS, CMIP, MZF1, RAPGEF1, CAPN7, FAM120C, SRSF1, PPP2R2D, C6orf62, RB1CC1, ERBIN,
SKIC2, XPO1, MED17, ABO, EIF2AK3, CERT1, ACBD3, LTBP4, ANKRD28, PCTP, SLC45A3, USP31, OGFOD2, ITGA5, ARIH1, HERPUD2, PHKB, ZNF764, MIR1281, NAT9, CSF1, WDR20, SPATA2, PAQR7, KIF23,
CD151, GALNT5, ANK1, PLK4, SLC41A1, TRIB1, ASB1, BLTP2, GANAB, PI4KA, KLHL26, DUS1L, BRD2, RNF217, TESC, YLPM1, RDH13, CXXC5, APOLD1, AFAP1-AS1, LINC00470, SDHAP2, UBQLN2, ARIH2OS, SLC9A1,
PIK3CG, GBF1, PAXBP1, PRMT1, GATAD2A, CHFR, MPHOSPH8, GPR63, GSK3B, SZT2, NOM1, SLC10A3, TSKU, SLC35F6, THAP7-AS1, PCYT2, CCDC142, ASNS, C1orf35, CHTF18, OR2W6P, THOC2, RIF1, SNRK, ARPC4-TTLL3,
IER5L, ZMYND8, PMM2, MRPL34, COL18A1, SORCS1, PDXK, MEPCE, NUCLEOLIN, CNOT12, PIGG, HNRNPDL, ACTBP4, RGS10, ASCC3, ARHGAP11B, TOP3B, PRH1, RBM25, MED15, EIF4A2, PLEKHB2, CORO1C, JAGN1, KIF5B,
ZNF689, HIF1A, HPS4, PRC1, PRCC, MICALL2, SPART, ANO8, WDR82, DCAF16, ZBTB5, GMPR, HERC4, HDGF, PHIP, ARID4B, SAFB2, UVSSA, MKLN1, ST20-MTHFS, PDXDC1, SETD4, ZNF397, PAN2, ZBTB43,
HEMGN, PEX13, ADAT3, CDKN1B, HAGHL, MSH2, CDC5L, NAMPT, WDR36, IFNGR1, NLK, ELK4, ZEB2, BET1L, AFG3L1P, EIF2B1, ZDHHC5, TUG1, PVRIG2P, LRRFIP1P1, MIS18BP1, INCENP, CPOX, ANXA1, ABCB10P1,
PCNA, PAN3, S100PBP, NADK, TOGARAM1, SNX13, DYNC2I1, ENOSF1, WNK4, HP1BP3, SIN3A, YTHDF1, RHOG, DYNC1H1, SLMAP, YJU2B, GOLGA4, PKP4, EIF4G2, ADD1, LINC00963, TSPAN17, TRIM38, SERPINH1, ZSCAN12,
ICA1, CCDC127, CHTF8, BRPF1, TMEM259, LUC7L2, SUN1, ANKRD13C, TMEM70, PEDS1, KLHL42, STIL, RPS26P19, CBX6, RPS7, AVL9, CHSY1, TIMM44, LINC-PINT, ENTPD4, CTNNB1, CAND2, POLR3E, GCN1, PIDD1,
ABCA7, PPARD, ATP6V0E1, MRPL41, CD69, EXO1, PRRC2C, TTC14, DNAAF10, POLD2, AFG2A, UBR5, CREBRF, SFSWAP, NUP155, PPP2R5A, SWI5, TAB3, CDK2, SPG7, TFB2M, LCMT2, TDP2, DHCR7, C2orf69,
NCSTN, PDAP1, UBAC1, GFER, KLHDC4, SLC25A28, SPTB, RPRD1B, UBR4, FAM78A, PLCXD1, LAMTOR5-AS1, KLF10, MLXIP, C15orf61, SOS1, TRIM28, OPLAH, BNIP2, MTPAP, THOP1, IER5, RECQL4, RPL7AP16, NACC1,
SELENBP1, PMPCA, D2HGDH, ZFPM1, MPP1, WDR11, NUDCD3, RTN3, ZBTB34, PCYT1A, ZNF574, DMPK, BRCA1, LY6G5B, TAF6L, ZRANB2, OAZ1, RRP7A, FBXO34, MAGEA3, DDX27, KLHL17, SERF2, IK, RSRP1,
PTK2, FLOT1, HMGB2, LMO4, DNAJB9, BRD8, TALDO1, ZDHHC8, POM121C, ATP6V0A1, MOB1B, PRANCR, ARHGAP6, ST20, UBAP1, QRICH1, NFE2L2, TTK, PICALM, MINDY1, ORAI1, GATA2-AS1, NR2C1, PRKAB1, CLK1,
CDCA4, HSP90B1, SLC25A3, IER3, ANXA2R-OT1, CCDC85B, H2AC8, PDPR, MECR, GSPT1, PPIF, NTRK1, NCKIPSD, NQO2, RETREG2, ELOF1, EED, NAB2, GP1BB, PLEKHM2, MGAT4B, ADGRL1, ANKS6, ZCCHC3, HNRNPUL1,
ZFYVE16, SNU13, CDK5RAP3, EXOSC8, TSLIG2, CDC34, RPS6, CBFA2T3, STIM1, SNORD68, DCP1A, EPM2AIP1, ZNF175, PHACTR4, PPP1R15B, SMARCC1, SESN1, TMF1, CCDC71L, NIT1, TTL, UFD1, PDE3B, CNIH4, ZNF707,
SLC2A13, TRA2B, TRAF4, ZNF24, CBFA2T2, SEC16A, ZNF589, ZNF384, MED13L, HNRNPH1, EXOC1, TRPS1, INTS11, FBXL8, HMG20B, CNTNAP2, MALAT1, KPNA1, NOP53, SDF4, CIT, SRSF11, NSD3, NUP54, CHD6,
PPP1R12A, DPM1, GIPC2, CFDP1, SNHG21, ADARB1, MAP3K2, USP21, PRR15-DT, MYC, CREB3L2, IRS2, ZNF783, DDX39B, SARS2, ARFGAP1, ABL2, ERMAP, SRSF2, UPF3B, AFF1, TMEM39A, PIP5K1B, H1-2, GOLGA3,
BUB3, SIRT1, VPS18, ZFR, IRAK1, TTN-AS1, SLC39A7, NET1, CTBP1-DT, STXBP2, BTBD1, ADD3, AUNIP, RBM10, PAXIP1, EZH2, ESS2, KCNJ10, FASTKD2, PFKL, ASF1A, SMC1A, CNNM4, STAU1, AMMECR1L,
PVT1, TROAP, TERF2, RAD23B, GNA13, NGLY1, METAP1, ZNF655, TOR1AIP2, PITX1, CUL4B, PCF11, ZKSCAN4, FASN, ASAP2, RBM33, LRIF1, USP14, RSF1, SEPTIN6, DCAF10, MSANTD3, LUC7L3, DPH1, DPP7,
FAM178B, PIGM, MSH5-SAPCD1, LINC01694, SNX2, MTURN, METTL22, ADAMTS14, FN3K, SNAP47, KLHL22, ITGAV, MAT2A, LINC01667, NUP43, AIFM1, SLC2A3, ISYNA1, TRIM13, ABT1, RPS17, TTC32, USP19, PHF19, MED28,
CHAF1A, ZNF280A, NGRN, CDK17, SLC39A3, NSD2, ATG101, MCM4, PTEN, BRF2, ZNF768, ASIC4, TSC22D2, GOT1, JUN, RHBDD1, MAP3K3, TBC1D22B, MVD, PGGHG, NMT1, TOB1, TGOLN2, NALF1, LTN1,
CDPF1, ZNF644, KLC4, CHMP4BP1, ZNF865, SRCAP, ARK2N, ZNF100, PRDM2, CEP295, CDC14A, SACK1A, CDK5RAP2, TNFRSF1A, SIX4, KDM3B, CYP51A1, GARS1, EEIG1, SLC35C1, C1orf159, PDF, MEN1, HSPB1, LPAR5,
SUSD1, DCAF8, PYCR2, MRPS25, ATG4B, TRIM52, SRPK1, MSMO1, TMED10, YOD1, DCUN1D3, ARRDC1-AS1, XPOT, MTF2, CDK11A, GADD45GIP1, UAP1, SHROOM1, ANKRD17, NXT1, PLEKHF1, USP36, KIF2A, PSMA3-AS1, FAM168B,
DDX5, NBEAL2, DYRK3, CDC42EP1, KPNB1, EHD1, FAM50A, DERPC, TOR1B, AHCTF1, STX5, MSL2, SERTAD2, ZNF675, TMEM263, PSME3IP1, DNAJA3, DSCR4, INPP5E, SYNGAP1, MYCL, NSD1, C19orf48P, RNH1, EZR,
FHOD1, KEL, POLE, DMWD, PARD6B, PDZD8, MAPK1, ZNRF3, TJP2, SLC35A4, NT5DC3, NBPF1, PPAN-P2RY11, ICAM5, PBK, TRAPPC8, C2orf68, RUSC1, HBG2, UBR3, CD63, DGCR8, PIM3, MAML2, ANTXR2,
CDC42SE1, SEMA4B, TNFSF9, FZD5, SIN3B, CHORDC1, TRPM7, FBXL15, ZNF263, RAP2C, METTL17, LRRC14, HECTD4, RBM14-RBM4, HK1, NCOA6, LRP10, MARCHF3, SNAP29, TMEM138, DNAJC9, ICE1, ROCK1, PRICKLE3, SPTLC2,
GAB3, RANBP6, ORC2, NFIA, LINC00174, FOXK1, GLI4, WEE1, TXLNA, SEPHS2, PLK1, ASAH1, KIF18A, ZNF510, PDS5A, FRG1DP, LEMD2, G6PD, POLG2, VIM, ID1, CEMIP2, HHEX, MIEF1, OXSR1,
PPA2, RNF139-DT, RETREG3, TBC1D24, MRPL17, VPS4A, C9orf78, TUBGCP6, DCAF1, DOT1L, MCM8, UBA52, SKI, TUBA4A, PHF13, RNPEP, AGO3, POFUT3, OTUD5, MRPL33, SMARCC2, SLC38A2, KCNMB3, ZNF106, FAM53B,
SURF6, FCGRT, MAN2A2, UPF1, CEP152, EID3, SART1, ZNF385D-AS1, RAVER1, FBXO30, P2RY1, LRFN1, DR1, TUBB6, VEGFA, FAM199X, MAFG, TYRO3P, TMEM181, RILPL1, PHGDH, RFC1, GDF15, LINC02432, CHST11,
SLC39A14, FURIN, EXOSC2, BIRC5, AK3, PDCD6-AHRR, NUCKS1, AXIN1, GEMIN4, ACTB, ZNF555, NUP58, FAAP100, UBP1, GADD45B, PRPF38B, NDE1, CDCA4P4, E4F1, PFDN5, EIF3J, ZHX1, MIDN, FAAP20, CLK3,
SLC39A8, RHOBTB3, HNRNPUL2, MAN2C1, CLASP2, RICTOR, HSPA1B, KCTD2, TMEM59, KCNH2, RAD21, DANCR, ZBTB38, AIG1, SIGIRR, KDM4A, CPNE7, GMCL1, WIZ, PDE12, DXO, ANKRD9, TRAFD1, HSPA5, MINDY3,
SLC7A5P1, FAF2, TIPARP, GTPBP4, CALR, MRPS34, AKAP9, ABCA2, HDAC1, EHMT1, GABPB1-IT1, PPP1R3E, PLEKHH3, EIF3B, HDLBP, SERPINB9, STAT3, PLAGL2, LRRC8D, DTX2, CCNI, RPS20P21, NUP98, ERCC3, COPS5,
TMEM94, TRIM11, HOXB4, GID8, NRDC, NDUFAF5, TRIM41, GCAT, CREBZF, ATXN1L, DBP, MATN1-AS1, POLA2, KANSL1, POLGARF, FNTA, GNL2, DIP2A, SLC43A2, MTRR, FNIP1, STK38, PHF20, H2AC13, RTL8A,
BZW2, TMEM39B, PRPF8, SF3A3, NCDN, ECM1, LZTR1, MYO18B, SP3, ENSA, CEP192, FLNA, EFTUD2, ZNF83, MEX3A, BOD1, ZNF445, COLGALT1, GRIN2D, UBOX5, PLA2G12A, RNF187, RBBP6, NAP1L1, ENTR1,
TCEAL9, FAM222B, COQ8A, SLC1A5, H2BC8, PNN, GATAD2B, SNHG17, ZNF518B, PRPSAP2, CASC3, MEX3B, GRIPAP1, TMEM214, KMT2E-AS1, USP8, VPS37B, MBNL1, OSBPL2, ANKHD1-EIF4EBP3, TONSL, TMEM245, FOXK2, BACH1, CCT4,
NUDT19, USP7, PPP1R13L, TRMT2A, PDHA1, SLC7A6, KRABD3, EIF5B, ZKSCAN8, FAM76B, DPAGT1, H2BC5, LAMA5, TEAD1, SUPT6H, JTB, UBBP4, CHASERR, ARL6IP6, SP2, TFRC, VIRMA, RNF103-CHMP3, MAN1A1, ADCY7,
PHF21A, KMT2A, EFCAB14, CHKB-CPT1B, TNIP1, DAGLB, ZKSCAN5, VCP, NSUN5P2, TTLL5, GPATCH3, MOGS, ECT2, MIGA1, TOLLIP, ZNF394, ZNF431, DNMT1, LINC00923, DHX9, ALDH1B1, ATP5F1B, HIPK2, SDC3, BAP1,
TMC6, ZSCAN25, GUF1, SCRIB, HSPA4, TUBA1C, LDB1, H2BC11, TGS1, BMS1, ZNF282, DHX30, UCA1, MUC20-OT1, SPRED2, RBM12B, SAE1, TMBIM4, GLUD1P3, TMEM91, STAT5B, HSPA8, GEN1, NGDN, ILK,
ARID1A, ZBTB39, C8orf82, KDELR2, GPN2, ZNF654, TMUB1, GABPA, UBN2, VEZF1, SNRPA1, TRIM24, UBE3C, ZNF609, ADNP2, TYK2, PTGES3, GPBP1L1, BPTF, ZNF275, NUB1, MDM4, EP400, NSUN5P1, SPAG5,
GALNT2, MFSD11, OPN3, SLC22A5, PURB, INSIG1, RNF24, TMED2, GABPB1-AS1, ZCCHC8, ZRANB1, PRPSAP1, LONP1, TMEM185B, LDLRAP1, DCAF6, JMJD6, PSME4, ZBTB7A, ITPRIP, SYDE2, ORC1, APBA3, POGZ, GPHRB,
ALG11, MCRIP2, HNRNPU, RABL6, HNRNPA1, TAF1D, ZBTB4, PCGF1, ATP11A, PFDN1, SNHG1, POM121, SREBF1, HIPK1, KLF1, PURA, SLC35E1, ZNF718, ATAD2B, H2AC12, EPHB4, ZNF3, SPEN-AS1, XTBD1, CTTN,
ZNF148, SPCS3, CSNK2B, RSBN1, SLC35E2B, CFAP298-TCP10L, ZNF117, CBX5, IGF2BP3, VARS2, CHTOP, REV1, RABGAP1L, PPP6R2, ATF7IP2, FAM53C, TAB2, RBM8A, SLC60A2, SF3B2, EIF4EBP2, ZNF184, EGFL8, LMTK2, RNF113A,
ARHGEF12, RNF139, RPL18, MRPL28, REPIN1, LRFN4, ZNF816-ZNF321P, PPIA, FEM1B, ELF4, RTF1, TNPO3, CROCCP2, SNF8, MSRB1, GTPBP3, RABGEF1, KRR1, MORC3, ALKBH6, HMBOX1, PMAIP1, ZNF212, TRIM56, SCARB1,
ZNF611, USP32, FBXW5, INTS1, CASP2, BAHCC1, DNAJC6, MIR671, PPM1G, RAB33B, H3C10, GIGYF1, ZFX, SRSF7, DNAJC30, ASB16-AS1, SPPL2B, TNPO2, MCEE, UCN, TRIM59-IFT80, MYL4, HLCS, MLLT10, MRPL47,
ZNF408, TCAF1, ZSWIM1, HERC2P2, TRAF6, CDT1, RPS25, YES1, UTP14C, SRSF4, P3H1, NUSAP1, ANAPC1, MAGI3, EREG, NFE2, WSB1, ARID3A, ZNF629, RSKR, GATAD1, MUL1, ERCC5, SLC40A1, RAB3GAP2,
HIC2, DHX32, ZNF138, RIT1, IARS1, C21orf58, OVCA2, ARHGAP35, H2AC11, BRD9, SET, CHD1L, DNAJC5, C22orf39, VPS9D1-AS1, ZBTB21, ZNF12, UNC13D, SSRP1, KDM2A, SRP68, RPN1, ZBTB40, NPAT, XPO5,
CSAG4, RPL13, MON1B, MTR, HSF1, PIM2, CAVIN1, PPME1, PUF60, MDM2, BRWD1, IQCC, CNTF, MYPOP, RPL23A, KDM6A, NDUFS7, PAIP2, KMT2E, PGPEP1, EIF3G, DDX19A, VANGL1, CPSF6, PRKDC,
ARMH4, NFIC, PABPC4, EDC4, NR2C2, MICOS10, IRF2BP2, PPP2R2A, PPP4R3A, ZNF592, CASP8AP2, LINC03009, GLB1, CMTM6, FAM89A, RBM4, HARS2, RBM23, NORAD, C1GALT1, DIAPH1, NUP188, MEGF9, GTF3C1, ITPRID2,
TUBB, ZNF841, KLHDC10, BUD31, DCK, SZRD1, NSFL1C, FOXO4, WNK1, ATP2A2, MRPS6, RIMKLB, SPEN, RUSC2, USP22, TYMS, SLC25A6, MICB, PTGR3, MTDH, SNRNP70, SPSB3, AREL1, YWHAB, ELK1,
RBM20, RELA, BABAM1, PRR13, RPS2, ZNF792, FTH1, ACLY, KIF2C, RER1, MDC1, NDOR1, SASS6, BCL2L13, MUS81, PARG, FAM193A, ACAP2, DGCR2, CTDSP2, NUP133, ANKRD20A21P, PPP1R3F, CCAR1, RPS6KC1,
WASL, PRR22, ASXL1, ZNF367, AGO1, RTN4, TGIF1, SPPL3, TCOF1, MRPL16, EPC1, KLF3, GTPBP2, YWHAH, ST6GALNAC1, ZNF598, ATP6V1G2-DDX39B, FUBP3, STK11, DYRK1A, DTYMK, RNF149, NR2F2, CAD, KLHL5,
ELAVL1, RCN2, APLP2, CEBPG, CCNT2, GRB2, LRRC42, COG8, TENT4A, RPL6, INTS5, TICRR, PILRB, IGF2R, CD55, RASSF1, ZNF74, NUFIP2, ZNF767P, ESYT2, ACBD6, PPP1R37, MCM3AP, DERL1, TRAPPC10,
ATP5F1A, MAPK12, ATXN7, PANX2, SCD, PUM1, TBPL1, PLCD1, NECTIN2, GP6-AS1, SFXN1, DELE1, GGT7, NDUFV3, RELN, TLK1, AFMID, PPIL2, BMPR2, BAG2, MKI67, AFG3L2, FLAD1, TRIP6, SOCS3,
TJP1, RNF115, CDCA3, DAP, GPATCH8, KPNA2, EPC2, AKAP8L, RALBP1, OSGEP, ZNF224, DUSP10, TANGO2, OXLD1, AGRN, RPRD2, DNTTIP2, SORT1, EGLN3, INF2, SLC7A5, RPS14, KAT2A, SNHG15, NIPA1,
HSF4, PABPC1L, RNF214, GRAMD1A, NAP1L4P1, GOLPH3, TMUB2, MRFAP1L2, CDKN1C, MIR210HG, LONRF3, FZR1, KDM4B, ZBTB7B, RBPJ, STX6, DMXL1, KTN1, DCAF7, PLEKHG2, RBFA, HOXB7, CBX4, MRPS2, SMCHD1,
YPEL3, GNB1L, GYPC, KLF9, ABCC1, LARS1, APC, TMEM74B, ATF4, BMS1P20, CEP72, PTOV1, SUPT5H, TCF19, NCAPD2, ZNF121, NAA25, ZNF721, ASPNAT, TNFRSF10B, HUWE1, CHMP1A, ATP6V0A2, FADD, RRM1,
ATP5F1D, DCAF4, TRIM25, SEC13, KIF22, PPM1D, PAFAH1B2, CLCN3, NUP107, CCDC59, CDCA5, PHRF1, UBXN6, KLHL36, DAXX, CEBPB, LPIN2, ELF1, TBC1D4, TBC1D17, ZC3H15, ZC3H11A, H1-4, IRF2BPL, ZFP91-CNTF,
ACTMAP, RBM14, IDE, H2BC7, CCDC14, CAPN15, ZNF460, TRAP1, ATP13A3, IKBIP, PRAME, SETX, GLUD1, MTCL2, ZC3H14, RPS27L, GLG1, MAN1A2, MCPH1, DDX39A, KMT2B, PUS7, FBXO8, MIR4687, VANGL2,
FRAT2, MBD6, PSMD5, FRG1BP, TERF2IP, TMEM168, NEMP1, CTNND1, U2AF2, NARS1, CLPTM1L, TICAM1, SPTA1, ZBED6, MADD, TXNRD1, ABHD5, HNRNPA0, GIGYF2, MIR144, MRPL4, TMEM115, FBXW4P1, RHOT2, DDX24,
MMP17, RACK1, METAP2, DAB2, TXNDC12, ENGASE, TAL1, TOR1A, SP1, RCCD1, DYNLL1, ARRDC3, CENPA, KCNJ6, SFMBT2, MAP4K3, AHSA2P, HELZ, TIAM2, FNBP4, NONO, MCTS2, FBXL5, VTI1B, DCLRE1B,
SNRNP200, GPR3, PGAP6, HYAL3, PREPL, LINC01606, KIAA2013, KCNK5, ZZZ3, C6orf89, SLC4A2, PARP6, TIMM29, TKT, KLC1, LAS1L, BIVM-ERCC5, IBTK, CEP43, LYL1, CD164, FTX, GZF1, HMGCS1, LBHD1,
RBM5, MGA, TASOR2, PLOD1, CCNT1, YTHDC1, ATP6V0B, NPC1, NELFCD, H3C12, JRK, SAMD5, WASHC1, TMEM63A, MGME1, CYC1, LEPROTL1, OSBPL9, DNAJB4, TSPYL1, ADSS2, NOS3, CEP44, ANKLE2, CDC20,
PHYKPL, PPP4R2, FMC1-LUC7L2, MTMR14, DDRGK1, CSNK1E, GUK1, PPP6R3, FADS2, SCAND3, TMEM248, FAM193B, QSER1, NDUFV2, DCTN5, TAF1, JUNB, HSP90AA1, EEF2K, CHPF, CDK10, TMED5, SEMA4C, TADA2B, SETDB1,
HGS, HCFC1, EDC3, EIF3K, LATS1, S1PR2, RNF126, KIAA0513, NDUFB4, DHX15, MAGEB17-AS1, DDX56, CRACR2B, SLC22A4, CKS2, HIRA, NCAPG, PRKAA1, HIVEP1, COG1, PCBP1, TFR2, EPHB6, RC3H1, POLH,
ZFAND5, UBE2Q2, KLF11, LINC00115, CDC50A, SEPTIN9, CCS, CDK7, NUMA1, PEX6, C1orf174, HNRNPF, CSRNP1, ZMYND19, PHF14, PIGY, CD59, NSUN6, RAB5A, FUBP1, MAGEA6, PSPC1, ZMYM3, EME1, OGDH,
KIAA0232, LINC01311, KMT5A, CLINT1, XPC, CEP85, COPB1, KIF5A, PXMP4, BICRAL, CCDC8, TOP2B, ELOVL6, CPEB3, RNF8, PRP4K, ZNF672, GRPEL2, GLS, FLJ46284, SF3B3, OTULIN, ATN1, UQCC4, KDM5B,
ESPL1, NPEPPS, TAF7, SLC29A2, SUZ12, PTGER3, FBXL3, TP53BP2, ANKHD1, MRPL38, CYB5B, INTS15, SYNCRIP, CIC, CLIC4, RNF145, SRRT, LEMD3, TACC3, CLSTN1, MAP1A, CCT6A, HMGXB3, NARF, AHNAK,
MAP3K20, SAT1, TOPBP1, SPN, LARP1, TRRAP, PNKP, COASY, DDX41, SLC5A6, ZNF142, SNX1, TP53BP1, CTDSPL2, HEPH, ENY2, SGSH, ILRUN, RPRD1A, EVI5, SSX1, RFX7, HNRNPAB, EPB41, TRIM33,
HSP90AB1, CCNA2, GOLGA2, SETD1B, KRT19, TNRC6A, RPL7L1, ANP32A, RPL27, SUSD6, ANKRD10, SPRY4, RGS14, CHERP, ANKRD54, TOR1AIP1, FOXN2, KLHL24, RRAGC, HNRNPA2B1, PPP1R15A, MAP4K4, EIF2AK1, KCTD20, ACRBP,
OBSCN, AGPAT5, CNOT1, OPA1, MYLIP, FKBP8, MIR4732, TCIRG1, GDI1, MNT, LINC02289, ZNF321P, AURKA, PRPF31, C14orf119, STIP1, KEAP1, MALSU1, NEDD8-MDP1, TIAL1, RBBP7, HNRNPR, CHAC1, AURKB, PCNT,
BCR, SLK, LPIN1, SEMA7A, GGA1, ANKZF1, DDX46, CCDC137, BCAT1, ATXN2, DNAH8, PPP1R10, ROR2, CPEB4, ERCC2, HECTD1, MLLT6, USP1, UBALD1, MKRN3, SIRT7, EFHC1, CASP10, SLC43A3, PCMTD2,
GSTK1, HAUS3, CCDC15, CDC45, MTO1, SCLT1, ARHGEF2, H3C4, LSM14A, PAFAH1B1, ZNF276, RHBDL1, SHPRH, PIEZO1, ZBED4, YDJC, EGR1, TTC3, AKIRIN2, RAB8A, AHCYL1, KMT2D, PAK6, LINS1, NUP210,
STRIP2, SLC12A4, FTSJ3, VAPA, ELOVL5, LDLR, IFNAR2-IL10RB, TM9SF4, H4C8, RAB40C, NR6A1, XBP1, ARL6IP1, RBM39, SON, CYBC1, PPAN, UBXN8, RING1, RFWD3, CPSF1, MED10, HLTF, ORAI3, SNHG11,
KDM5C, LYAR, WRN, F2R, SCART1, TMEM273, ZNF800, UQCRQ, EXOC3, PSMD2, GPANK1, PCNX3, SSU72, TRMT44, NUP42, RPS24, MIER3, THRAP3, PRRC2A, MAZ, WRNIP1, GNS, PIGZ, BRIX1, TSEN15,
PTPN7, AMIGO3, LINC01090, BRF1, NUP153, YY1AP1, MTHFR, TSC1, NEAT1, BSDC1, FIRRE, CDKN2AIP, PEAK1, PKM, REST, AKNAD1, NIPBL, STARD7-AS1, WDR27, DLG5, FDPS, MAPK1IP1L, RUNDC1, MAP4K3-DT, DHX16,
ACSS2, PGBD1, PRR4, GMPPB, ERI1, RIOK3, MAU2, TTF2, NEU1, NUMB, MAD2L1BP, FKBP5, SKP2, ATF5, CKAP5, BLOC1S4, SQSTM1, CCNF, AKNA, HOXB9, RAE1, NAXD, ARRDC1, TXNRD2, JUND,
ATL3, MRPS31P5, CAMSAP1, UBFD1, TRAPPC9, GOLIM4, UQCC3, CALCOCO2, ADAMTSL4, MYO18A, FAM24B, AP5B1, PLK3, H2BC4, TIGD5, OTUB1, SEPTIN8, ZNF317, BDP1, ASPH, EIF4G1, GLYR1, RIPOR3, USP6NL, MYD88,
UBE2I, GART, SUGP2, BNIP1, ZNF714, TGFB1, SOX12, TET1, MASTL, MED14, TUBA1B, CCNDBP1, HIPK3, SUMO3, CACTIN, PPDPF, ZNF326, PROSER2-AS1, TRAPPC12, MED24, BIRC6, HEXIM1, URI1, ZBTB17, SMC6,
FANCA, SOCS2, TBC1D25, ULK1, DOCK6, WASL-DT, SACK1D, NOP14-AS1, ST8SIA6, BNIP3, LINC02506, ZMIZ1, SLC33A1, HOXB2, LUC7L, BARD1, LEPR, SCAMP4, RSBN1L, DENND1B, CLCC1, AAK1, ZNF595, UBE2L3, GTSE1,
USP48, CCT5, NUF2, TMBIM1, SART3, ANLN, MAPK14, PRSS21, KIAA0319L, ARL4A, AP1G1, TNRC6B, YWHAE, CXXC1, SCAF8, SLC27A2, SAT2, NEDD8, ZNF805, SHARPIN, TDG, MICU1, MFN2, GAPVD1, SND1,
SRP19, SCAF4, NLRP1, PPP1R35, TET3, NBAS, SLC19A2, POLK, ALG2, RAD9A, ASB3, FKBP14, ZNF473, IP6K2, SNHG5, TARS1, BLTP3A, SMYD4, POLR2D, UBE2S, CRAMP1, HNRNPLL, MAPKAPK5, GFPT1, LMNA,
PHC3, SPIDR, GORASP2, FOXM1, PIK3R4, BCOR, UBN1, RABGEF1P1, PLCL1, TPR, CIAO1, LINGO1, TBCC, ALYREF, NT5C, PSMC4, RCE1, DAPK3, ACTG1P20, HTATSF1P2, H4C11, BEX4, HDHD3, MPHOSPH9, DDX47,
BTG3, PDCD6, CLN6, PRR5-ARHGAP8, MRPL22, MSH5, NDUFB11, TOPORS, FHIP1B, H2AX, ZNF451, PHF23, CRKL, LRIG2, NOB1, SLC25A21, MRPL12, DUSP1, CHCHD3, PPRC1, LINC02864, SPATC1L, LARP7, LINC02604, SETD1A,
NOL8, DDIT3, URB2, BCLAF1, SATB2, TSPYL6, TCP1, UTP3, SEC24B, ALOX5, HADHB, CARHSP1, PPP1R16A
